# mitochondrial crista

Organism: Canis lupus familiaris
Source: Gene Ontology annotations
Aspect: cellular component
Evidence codes: IEA electronic annotation

Any of the inward folds of the mitochondrial inner membrane. Their number, extent, and shape differ in mitochondria from different tissues and organisms. They appear to be devices for increasing the surface area of the mitochondrial inner membrane, where the enzymes of electron transport and oxidative phosphorylation are found. Their shape can vary with the respiratory state of the mitochondria.

Genes annotated directly (1):
- ATPSCKMT (ATP synthase c subunit lysine N-methyltransferase): located in, IEA

Identifier: GO:0030061
Synonyms: mitochondrial cristae
Parent terms: is a cellular anatomical structure; part of mitochondrial inner membrane
